Organism: Mus musculus
Source: Enrichr library Allen Brain Atlas 10x scRNA 2021
Set type: marker genes of a cell type
Resource: https://portal.brain-map.org/

Up-regulated or higher (188):
Glt1d1, Bcl2l1, Inpp5a, Arrb1, Map3k10, Pcyt2, Dtnbos, Rnf115, Mpv17l, Tmem151b, Irf2bpl, Pde1b, Pak2, Stt3b, Zfp780b, Klhl24, Brdt, Spryd7, Stx4a, Oprm1, Prkd1, Zmiz2, Rnf24, Cep112, Gadd45a,
Dixdc1, Pla2g4e, Nipal3, Svil, Pithd1, Stard10, Fam124a, Focad, Gfra4, Mark1, Rptor, BC005561, Psmd11, Fntb, Rgs20, Gng12, Prss12, Ltap1, Slf1, Cdadc1, C1qtnf4, Hmgcll1, Slc36a1, Jph1, Gm11418,
Slc35b1, Chrna4, Steep1, Cadm4, Zfyve28, Dip2a, Brpf3, Acaca, Cdh18, Mecr, Cdc73, Cyb5a, Ddhd1, St6gal2, AC124490.1, Jup, Tnfrsf21, Nsmce2, D130043K22Rik, Hivep1, Atxn7l1, Csnk2a1, Acbd6, Ccdc12, Eny2,
Rab3gap2, Uap1, Herc4, Csnk2a2, Adk, Manf, Emc3, Psmd14, Fbxl7, Maz, Chga, Sarnp, Ddhd2, Cdipt, Ints6, Otulin, Ppp6r2, Dhcr24, Ankhd1, Dyrk1a, Mrps18a, Ralgps2, Rab3ip, Grk3, Hnrnpll,
Hipk2, Gm42669, Tiam2, Fstl1, Pmepa1, Gpd1l, Spryd3, Prrt3, Zfand2a, Fads1, Dcun1d4, Epn2, Psma3, Ankrd13c, Cdc27, Tmem109, Eif3j1, Ccnl2, B3glct, Antxr1, Tm9sf4, Sh3gl3, Trp53inp2, Ptpn11, Slmap,
Rnf130, Heca, Mcf2l, Msmo1, Fam163b, Tmem243, Tmod1, Dhx30, Lrrtm2, Cdkl2, Smurf1, Mpi, Slc38a2, Sacm1l, Fancd2, Lysmd2, Tlcd4, 4833439L19Rik, Cntn2, Shoc2, Kantr, Ttc9, Gpr45, Tmem158, Pakap,
Tnpo2, Kif13b, Scg3, Cd164, N4bp2l1, Zdhhc9, Socs6, Hectd1, Phtf2, Wipi2, Mphosph9, Epop, Tollip, Fam76a, Odf2, Tmem121b, Kpnb1, Nampt, Nhsl2, Dlg5, Osbpl10, Arhgef3, Asxl3, P4ha1, Grk2,
Cldnd1, Myef2, 2900026A02Rik, Drd1, Cep295, Dck, Ppfia3, Rab26, Cib2, Cpox, Cd99l2, Ptp4a3, Polr3k

Down-regulated or lower (8):
Nrn1 St6galnac5 Rasgrf1 Tcf4 Dab1 Nebl Gabra2 Csrnp3

Gene set: Mouse 341 L6b CTX
